Organism: Homo sapiens
Source: Harmonizome dataset GeneRIF Biological Term Annotations
Set type: biological term
Association: gene-biological term associations from literature-supported statements describing functions of genes
Measurement: association by literature curation

Genes (10):
COL1A2, MFN2, COL3A1, MMP3, COL1A1, MMP1, NPY, PGR, GAP43, PREP

Gene set: pop
